# response to stilbenoid

Organism: Sus scrofa
Source: Gene Ontology annotations
Aspect: biological process
Evidence codes: IEA electronic annotation

Any process that results in a change in state or activity of a cell or an organism (in terms of movement, secretion, enzyme production, gene expression, etc.) as a result of exposure to a stilbenoid. Stilbenoids are secondary products of heartwood formation in trees that can act as phytoalexins. Stilbenoids are hydroxylated derivatives of stilbene. They belong to the family of phenylpropanoids and share most of their biosynthesis pathway with chalcones.

Genes annotated directly (3):
- CIDEA (cell death inducing DFFA like effector a): involved in, IEA
- LOC100625049 (isopentenyl-diphosphate Delta-isomerase 1): involved in, IEA
- APOA4 (apolipoprotein A4): involved in, IEA

Identifier: GO:0035634
Parent terms: is a response to chemical
